autosomal recessive nonsyndromic deafness 28
Homo sapiens, Rat Genome Database disease ontology annotations

An autosomal recessive nonsyndromic deafness that is characterized by prelingual onset with severe to profound, stable hearing loss and has material basis in mutation in the TRIOBP gene on chromosome 22q13.

Identifier: DOID:0110486
Synonyms: autosomal recessive deafness 28; autosomal recessive nonsyndromic hearing loss 28; DFNB28; TRIOBP-related condition; TRIOBP-related disorders
Parent terms: is a autosomal recessive nonsyndromic deafness
Evidence codes: EXP inferred from experiment; IAGP association of genotype and phenotype; ISS sequence or structural similarity

Genes annotated directly (3):
- ESPN (espin): IAGP from ClinVar PMID:25741868
- TRIO (trio Rho guanine nucleotide exchange factor): IAGP from ClinVar PMID:18452394; IAGP from ClinVar PMID:25741868
- TRIOBP (TRIO and F-actin binding protein): EXP from CTD; IAGP from ClinVar; IAGP from OMIM; 11 more
